Organism: Homo sapiens
Source: Enrichr library Virus-Host PPI P-HIPSTer 2020
Set type: human proteins that interact, or are predicted to interact, with a virus or viral protein
Resource: http://phipster.org/

Genes (56):
UBD, CD8A, LILRB1, B2M, YWHAG, ELAVL1, BRCA1, FN1, SYVN1, YWHAE, HSP90AA1, ARHGEF4, YWHAB, SRC, EEF1G, RBM44, RCAN1, HNRNPA3, SPEN, HNRNPR, TRIB3, MATR3, ESR1, YWHAH, SRSF3,
LRRK2, CTNNB1, BAG3, YWHAQ, U2AF2, STAT1, GSK3B, DAZAP1, RPL23, ATM, EEF1D, BRDT, MDM2, BRD4, RPS20, NUCLEOLIN, HNRNPA0, TARS1, CSNK2A1, TRIM28, ITGA4, HNRNPA2B1, APP, YWHAZ, GRB2,
CDK2, VCAM1, STAT3, SFN, PFAS, TTN

Set: Human papillomavirus type 14D early protein (gene: E2)
